telencephalic vesicle
Mus musculus, Alliance of Genome Resources curated wild-type expression

Identifier: EMAPA:16653
Parent terms: part of telencephalon
Child terms with annotated genes: telencephalic part of interventricular foramen (3)
Aspect: anatomical structure

Genes expressed here (8):
- Arx (aristaless related homeobox): (TS16, immunohistochemistry) PMID:14992814
- Cited2 (Cbp/p300-interacting transactivator, with Glu/Asp-rich carboxy-terminal domain, 2): (TS15, RNA in situ) PMID:19598128
- Efnb1 (ephrin B1): (TS15, RNA in situ) PMID:7649373
- Foxg1 (forkhead box G1): (TS15, RNA in situ) PMID:22007134
- Id4 (inhibitor of DNA binding 4): (TS15, RNA in situ) PMID:8989524
- Prdm16 (PR domain containing 16): (TS15, RNA in situ) PMID:19853285
- Sulf1 (sulfatase 1): (TS15, RNA in situ) PMID:17116694
- Sulf2 (sulfatase 2): (TS15, RNA in situ) PMID:17116694

Further genes annotated to more specific terms (3):
- Cenpw (centromere protein W)
- Mmp17 (matrix metallopeptidase 17)
- Plagl1 (pleiomorphic adenoma gene-like 1)
